Gene set: protein alkylation
Species: Homo sapiens
Database: Harmonizome dataset GO Biological Process Annotations 2023
Description: The addition of an alkyl group to a protein amino acid. An alkyl group is any group derived from an alkane by removal of one hydrogen atom. (Gene Ontology, GO_0008213)
Link: http://amigo.geneontology.org/amigo/term/GO_0008213
Set type: biological process
Association: gene-biological process associations from curated gene annotations
Measurement: association by literature curation

Genes (24):
BHMT, CAMKMT, CSKMT, EEF1AKMT1, EEF1AKMT2, EEF2KMT, ETF1, ETFBKMT, GSPT1, LCMT1, METTL21A, METTL21C, METTL22, PCMT1, PRDM12, PRMT1, PRMT2, PRMT3, PRMT8, SNRPB, SNRPD3, TSLIG3A, TSLIG3B, VCPKMT
